Gene list: KLHL38
Species: Homo sapiens
Database: Harmonizome dataset Pathway Commons Protein-Protein Interactions
Description: kelch-like family member 38.  (NCBI Entrez Gene Database, 340359)
Link: http://www.ncbi.nlm.nih.gov/gene/340359
Set type: interacting protein
Association: protein-protein associations from low-throughput or high-throughput protein-protein interaction data
Measurement: association by data aggregation

Genes (12):
- AARSD1 (alanyl-tRNA synthetase domain containing 1)
- CACYBP (calcyclin binding protein)
- HSP90AA1 (heat shock protein 90 alpha family class A member 1)
- HSP90AB1 (heat shock protein 90 alpha family class B member 1)
- HSPA1B (heat shock protein family A (Hsp70) member 1B)
- MLF1 (myeloid leukemia factor 1)
- MLF2 (myeloid leukemia factor 2)
- NUDC (nuclear distribution C, dynein complex regulator)
- NUDCD3 (NudC domain containing 3)
- SGTA (small glutamine rich tetratricopeptide repeat co-chaperone alpha)
- STIP1 (stress induced phosphoprotein 1)
- STUB1 (STIP1 homology and U-box containing protein 1)
